CCDC88C
Homo sapiens, miEAA, NPInter mature

microRNAs (8):
hsa-miR-30d-3p hsa-miR-93-3p hsa-miR-141-3p hsa-miR-30e-3p hsa-miR-371a-3p hsa-miR-200a-5p hsa-miR-488-3p hsa-miR-30b-3p
